Organism: Rattus norvegicus
Source: miEAA, GO Annotations indirect mature

microRNAs (11):
rno-miR-322-5p, rno-miR-200b-3p, rno-miR-16-5p, rno-miR-34a-5p, rno-miR-200c-3p, rno-miR-101a-3p, rno-miR-429, rno-miR-26b-5p, rno-miR-34a-3p, rno-miR-200a-3p, rno-let-7a-5p

microRNA set: negative regulation of epithelial cell differentiation (GO:0030857)
